Organism: Homo sapiens
Source: ChEA3 tissue library, retina
Content: genes co-expressed with the factor in samples of this tissue

Co-expressed genes (300):
CTD-3214H19.12, RBM17P3, RP11-397A15.4, RPS4XP10, RP11-8L18.3, RBMS2P1, DUTP2, RP11-467P22.5, RP11-496H15.2, RP11-290L1.7, RP6-191P20.3, RBM17P2, RP11-330C7.4, IGSF3, DOCK4, FYTTD1P1, YRDCP2, MYO1B, HAS3, KDM4A, CCDC17, B4GALNT1, HIP1, OR2AT2P, CARS1P2,
SRGAP2, TSPAN18, TEX13B, PHB1P19, KLRC4-KLRK1, ATP5MC2P3, SHMT1P1, MTND1P19, OR2AT4, RP11-665C16.1, RP4-597J3.1, H2AC9P, SPEN, ZBTB40, KLRC4, RP11-129B9.2, ESPL1, RBM17P1, DKKL1P1, RP11-495P10.10, FGFR4, RP5-1049G16.4, NDUFA3P2, AC140725.8, LRRN4,
EFNA1, GPR153, UBE2V1P8, PTPRF, NKD2, PPP1R8P1, CHD8, HIGD1AP17, RP11-182I10.2, RP11-305O4.2, UBR4, RP11-231C14.5, TRRAP, TNFAIP2, SPMAP2, HTR1DP1, STRIP1, RP11-420A21.1, RP11-709A23.2, CEP85, COXFA4L3, RP11-356I18.1, NPM1P50, RP11-24B13.2, SP1,
DROSHA, CCL20, NRG1, RP11-346C16.2, NAA40, HIGD1AP6, TRANK1, GS1-388B5.5, ARHGEF19, TENT4A, AC003080.4, TINAGL1, TP73, FDX1P1, VN1R6P, AC007919.19, RPL35AP15, ME2P1, RP4-620E11.4, MUTYH, RP11-239C9.1, RP11-479F13.1, PIP, NFU1P2, CGN,
ELOBP4, RP11-157L3.9, AMZ1, RP13-644M16.2, LINC00328-2P, STAG3L5P, SERBP1P4, BSDC1, RPS20P15, FAM166AP5, C1QTNF8, BAZ2A, LL22NC03-88E1.17, KLRC2, RNF148, AKR1B1, RP11-33I11.3, IL17C, ANKRD20A11P, ZNF740, AC016549.1, SHH, ARF1P2, AC013410.2, RP11-312P21.2,
KMT2D, CH507-9B2.1, POM121L7P, RP11-161H23.10, AC013410.1, RP11-292B8.2, CKAP5, USP24, WDR91, TRA2B, C12orf71, TNF, RP11-205A8.3, YRDCP1, RP11-320P11.1, CXCL1, MAST2, RP11-829H16.5, HMGB1P19, ADGRB1, RAPGEF3, BRWD1P3, ELOA, PUM1, DEPTOR,
HNF1B, AL022345.10, AIMP1P2, KDM2A, MACROD2, RP11-758B24.1, RP11-277P12.6, PAX2, ICAM1, TINAG, RP11-102M11.1, RP11-274E6.1, RP11-2J18.1, BIRC3, FBXO42, UGT2B7, AP000705.6, PDZK1IP1, XBP1P1, SERPINA6, ZNF142, RP11-391L3.5, WNK1, SPDYE17, MIR1915HG,
CCT4P2, DNAJB6, MKLN1, RLIMP1, HOXD10, SPDYE6, IMPDH1P10, ALX3, RP11-677M14.6, RP1-224A6.8, MAPK11, AC022819.1, IFITM9P, ODF2, RP11-834C11.7, SNRNP200, SPDYE8, RP11-117N2.2, EP400, RP11-812I20.2, BLACE, CBL, H2AB3, RP11-346C16.6, TIMD4,
RP11-288K12.1, HORMAD1, PHB1P12, POLE, PLAU, PRKD1, CATSPERZ, ABTB2, KLRB1, HAVCR1, RBM33, SRSF4, FEZ1, CT45A1, AQP7P1, RP11-211A18.2, PRRC2B, TGFA, MTOR, PARD3, APOOP1, PILRB, KANSL3, RP13-644M16.5, RP5-1174J21.2,
DDTP1, RP3-348I23.3, RNF133, OFD1P17, AC125238.3, NLRP3P1, TTC31, HNRNPA1P68, CTD-2024I7.1, RAB5CP1, STAG3L1, RP11-30B1.1, RP11-231N9.1, POU5F1, DCAF1, RCC2, MACF1, FAM131C, B4GALNT3, PDZK1P1, STIL, UBE2CP3, RP11-164H5.1, SMARCC2, PHF21A,
MRPS6P2, DOCK3, OR10A2, RP4-560B9.6, SLX4, RP11-250H24.2, RBM22P3, TRIO, NDUFA8P1, CASK, NPHP4, ATP5PBP1, RP11-480D4.5, REXO1L12P, RP13-26D14.2, ELFN2, HUWE1, HENMT1, RP13-39P12.2, AL590762.10, CTD-2265D6.2, CTA-313A17.2, ITGB3, ICE1, ZNF587P1,
HMGB2P1, RIMKLBP1, DAQB-143M3.10, RP1-308E4.1, RPL23AP50, PDHA1P1, CDY1, RP11-592P9.3, AGO1, RP11-241J12.3, RP11-191L9.5, CD40, AC142525.1, SLC48A1, MRPL42P6, AADACL2, RP1-145M24.1, AC124914.3, RP11-365D23.4, CTC-451A6.5, PSMA2P1, RP11-731D1.1, RP11-248E9.7, HMGN1P17, GPRIN1

Transcription factor: HES3 (hes family bHLH transcription factor 3)
